# VAC14

Organism: Homo sapiens
Source: miEAA, miRTarBase mature

microRNAs (20):
- hsa-miR-124-5p
- hsa-miR-141-3p
- hsa-miR-200a-3p
- hsa-miR-200b-3p
- hsa-miR-200c-3p
- hsa-miR-300
- hsa-miR-30c-2-3p
- hsa-miR-329-3p
- hsa-miR-362-3p
- hsa-miR-377-3p
- hsa-miR-381-3p
- hsa-miR-3941
- hsa-miR-423-5p
- hsa-miR-429
- hsa-miR-5689
- hsa-miR-589-5p
- hsa-miR-603
- hsa-miR-6768-5p
- hsa-miR-6882-5p
- hsa-miR-8485
